Experiment (factor, PMID, method, cell type, species): ARNT 22903824 CHIPSEQ MCF7 HUMAN
Species: Homo sapiens
Database: ChEA3, literature ChIP-seq library
Content: genes bound by the factor in one published ChIP-seq study

Putative targets (937):
WDFY2, ESR1, PRDM1, MIR138-1, RAB9BP1, CABLES1, POGLUT3, FRAT1, POC1B, SI, ZKSCAN1, RNF43, IGSF3, TMEM229B, TRIM55, LDLRAD1, SESN1, PARN, KCNU1, LRRC69, OSCP1, FSIP1, GRIA4, PFDN1, RAPGEF1,
RAB10, SLC27A2, ASS1, JARID2, PDZRN3, PARP4, MAPKAP1, KRT5, ALDH3B2, ZC3H7A, NECAB1, FOXN3, SYPL1, CPXM2, GSE1, CP, DISC1, PPARG, KCNV1, EML4, BPIFA4P, RAB5C, SYT12, FBLN2, ITPK1,
ELF3, MBP, CHM, MRPS28, LRRC4C, EVL, SLC16A7, CST5, SPARC, SNX25, NCKAP5, SIPA1L2, NPEPPS, PLEKHF1, PITPNC1, HSF2BP, PNPLA7, MPRIP, MYO1B, HS6ST3, CUX1, FOXL1, DST, TES, BRWD1,
DICER1, RND3, E2F6, PEDS1, FOXG1, DIP2B, KSR1, TRIB2, LDLRAD3, DCLK1, SFI1, SMAD6, CCDC70, PTPRN2, NFRKB, RAB4A, DUSP16, MYOF, MAP3K7, NHS, ZNF516, GPD2, IQCH, BUB3, PHF20L1,
ADAMTS15, ARHGAP24, TTC39A, MIR21, FANCC, KCTD8, IQCJ, ARHGEF26, WASL, COQ4, S100A4, SFTA1P, BMF, CHST11, LRATD2, CRISP2, GSTP1, MAP4K3, SH2D4B, TNS1, SUPT16H, PDE8B, KLHL36, TRIM37, LIPC,
RASGRF2, ICOSLG, HK1, STC2, SYK, SLC7A5, ABLIM3, ELAC2, TNS3, BOD1, ADGRL2, CXADR, RTL4, POU3F4, MIAT, AKR1B1, XRN2, CCNJL, SRGAP1, NCCRP1, PCBP3, TXN2, COX6C, CCND1, NPY5R,
PLA2G6, PIK3R1, NEDD9, CDKN2B-AS1, SRSF6, FGF3, ZNF302, FBXO31, FN1, NYAP2, EEIG2, GRHL1, GPC6, PRDM15, TAOK1, SPAG16, SOCS2, LEPR, CD7, TOP1, PISD, PAX5, NNT, DAB2, STXBP6,
BEND5, MAP10, TXNRD1, XIAP, ALDH1A3, LGR4, RAI1, SPDEF, C1QTNF9B, DDR2, AHI1, SBK2, EDIL3, FGD2, HEBP1, MIR147A, BARX1, SLC24A3, CDX2, MRPS9, WFDC1, RNF150, FER1L6, THADA, SNX29,
MAP3K9, FRMD5, APBB2, ITGB6, FNDC3B, TSKU, PXDNL, KCNF1, ASB2, YEATS2, ASCC2, SARNP, TMEM120B, VOPP1, FAT2, NHSL1, DEGS1, NFE2L2, SLC3A1, RERG, KCNK2, MPHOSPH6, TMEM161B, OXSR1, EML6,
LRP5, NIN, PTPRJ, CNTNAP5, CEP295, AR, KCNB2, PRELID2, COL26A1, ZNF184, NBPF1, NCOA3, RBM20, ATP10B, RGN, SIM1, FBXO33, EEIG1, AMN1, UMODL1, NFX1, CCR7, COL18A1, EHD4, KIF5C,
DNPEP, GSTM5, TAX1BP1, SV2B, IPCEF1, A4GALT, UBE2G2, TSNARE1, VWA5B1, ATP9A, AREG, TFF1, MDM4, EPAS1, KLF4, MRO, CALR3, LYPD6B, TRAFD1, WWC1, FLVCR2, NR2F2, TENT5A, GULP1, FBXW8,
SGPP1, TRAM1, RARRES1, POU2AF1, ARGLU1, PLAC1, FMN1, HIF3A, ATP8B4, SORL1, PRLR, ADAM12, IRF2BP2, IQSEC2, KAT2B, GPAT4, PERP, GP2, ODC1, ANO4, FTO, IKZF3, EFNA5, JMY, ZFHX3,
ACKR3, ERC2, TBL1XR1, KLHL4, RIPOR2, PTGDR, ARB2A, CNR1, LRFN5, NAIF1, PYGL, KCNK9, BLTP3A, ZBTB38, SIGLEC15, FIGN, THRB, TP63, SQOR, TESK2, ABHD17C, EPHA4, SIDT1, NUAK1, FBP1,
ENPP1, RAD23B, RABGAP1L, LMO7, PRIMA1, DNAH5, AGR3, MIR181A1, SPHKAP, IL1RAPL1, NAALADL2, IL1RAPL2, IGF1R, ARSG, TRIO, DRD1, INSC, CDKL4, MYOD1, MED13L, SSTR4, TNMD, GALNT10, ERCC6, IGFBP5,
ZNF674, ODAM, GAPVD1, TSHZ2, NSUN6, MYL10, METAP1D, KRR1, ZCCHC8, CNBD1, ABCC5, NRP1, SLCO2A1, ZNF710, MEAK7, BMPR1B, BCOR, GNG12, KNTC1, PSAT1, RCC2, UACA, PREX1, HIF1AN, SIPA1L3,
RASSF8, PSG10P, EXT2, DOK5, FAM47C, GLDN, MB, MYLK3, TCF25, DPY19L1, ARHGEF10, NMT1, PAK2, USP25, LIN7A, ST8SIA4, SORBS3, HDAC5, EDC3, PLEKHA7, SLC37A3, SH3RF2, NECTIN3, NRIP1, IRGM,
ZNF580, FGFR2, SPAG17, FRMD4A, OR6B3, TET2, FAM153CP, PTPN1, RFC3, TEAD1, CTPS2, HECW2, ALS2CL, HS3ST4, PROK2, TFAP2A, ZNRF1, ITGA8, PTBP2, MCHR1, CITED2, TGFB2, CLEC14A, CLMN, SHISA7,
FOS, SPTBN1, DIPK1C, LEO1, TTC23L, CLSTN2, LYZL1, RIPOR3, ADAMTS17, TFAP2C, CHD2, PDE9A, GRM4, DNMT3L, MYO16, LYPD5, PAK1, LSM3, RNF182, RUNX1, ATP1B1, CPEB4, OSBPL11, RPL3, TLN2,
TCEANC, NR3C1, ASAP1, DLG5, SUPT3H, ADAMTSL3, RRS1, ACOXL, TCF7L2, NAXD, BCL2, ADK, MIR548A3, DHRS2, GRB14, FOXN4, INPP5F, TRH, FAM178B, NACA2, MRPS22, GFOD2, TNP1, GDF15, SAP30L,
CDYL2, SERPINA5, ADGRF1, PDXK, SLC1A7, ALPI, TAFA2, WWP1, WFDC10B, MSX2, AGO3, CYP1A1, MINDY4, SNAR-E, MESP1, MFSD6, FZD10, TLR8, TMEM165, DIRC3, SLC25A29, TLE4, NRSN1, MIR24-2, SYCP2,
SUGT1P1, TMEM45B, KLHL13, FAM107B, BMPR2, POM121L1P, TLE1, RPRM, MRTFB, PIEZO2, DNAJC1, KCNJ3, KATNIP, TBCC, WIPF1, SLC1A2, TBX3, IL6R, CT62, SEMA3F, SOX6, LYST, RAI14, SLC17A5, DYNC1LI1,
LINC01000, LAMB1, CPEB2, DCAF8L2, KCMF1, KLF12, EDN1, GNA14, CBX5, RNGTT, CHN2, PIK3C2B, SNX12, GGTLC1, GBE1, KCNE2, FMN2, PHLDA1, CHURC1, LPIN1, DUSP4, HMHB1, DNAJC5B, SLC44A1, BZW2,
CALM2, MAGEB2, VPS13D, P3H4, WIZ, THOC2, EIF3H, CMTM8, TMEM123, MACROD2, PPP1R2C, EFR3B, PRPS1, NPBWR2, ZNF2, TMTC2, ZMYM2, SLC38A1, CDKAL1, SLC25A17, F8A1, ANO1, ENTPD3, ZWINT, FHIT,
SALL4, SRPK2, GPX3, SLCO4C1, ABHD2, RFX8, CEP112, TBXAS1, CBFA2T3, PUS10, NRXN1, PA2G4P4, BMP7, CELSR1, SLC5A6, INHBB, SLC16A14, PPP1R26, MSI2, BANP, IGHMBP2, SLC12A5, FGD5, CARD14, PCDH18,
AHDC1, LITAF, ADD2, SYNJ2, CD180, ATP8A2, SEC61B, PRKAG2, BCORL1, GPR45, HBS1L, GPRC5C, SLC9A7, GRIA2, YPEL2, FAM120B, ID4, MEF2A, EPC1, MIR146A, SLC1A3, N4BP3, PHF14, PSPC1, AWAT1,
NBEA, HTR7, NTN4, STAU2, VAPA, TENM1, KAT6B, MEIS1, GNLY, DHCR7, MID1IP1, USP3, OBSL1, GABRB3, PDPR, CEMIP2, ROBO1, PARD6B, DNM3, BACE2, GRIK2, RARA, PLEK2, SHROOM3, HCRTR2,
ALDH1L1, EYA2, CDH4, TLE3, NEUROG2, PADI1, RAB37, EBF1, HEY2, LHFPL2, NUDT7, FAM53B, UBE3A, GALNTL6, NFE2L1, PCGEM1, RAB3GAP2, SLC44A2, TMEM97, CWH43, SEMA3C, PVT1, SNTG1, CRB2, FBXO21,
MYO18B, PLAAT2, ARL5B, FOXP1, L3MBTL3, NECTIN1, CDH12, KPNA1, IL6, THUMPD2, CSNK1G3, SLC9A1, CYP1B1, SHH, ACTRT1, DDIT4, ABCC4, PKN2, MREG, MCEE, NUP35, PAX2, ONECUT1, ST3GAL1, TENM4,
FSCB, TRAM1L1, DEPTOR, CXCL12, ARHGAP21, EFEMP1, COTL1, SPIRE2, TPCN1, ARPC2, GPAT3, CTNNA1, ANKRD29, SAMD12, WNT9A, TNC, KRT33A, RUNX2, NR4A2, TPRG1, SULF2, ARID2, TRPS1, RECQL5, RFLNA,
ALG10, KRT31, DLL1, SLC38A2, ZNF608, ZCWPW2, FBXW7, FOXB1, DSCR8, WDSUB1, CD99L2, VMP1, PPP1R2, DNAJB6, MS4A7, AP4E1, KLHDC4, LYZL2, CDC42SE1, TUFT1, CCDC74A, LEF1, MAX, RGS10, RRAGC,
CYP4B1, TENM2, FILIP1L, ABHD12B, ATXN7L1, MIR802, STRIP2, SPIDR, ODAD2, CNTNAP4, GPATCH2, KRT81, DCAF7, SPG7, OSR1, SHB, SUMO1P1, HTR1E, KRT18, INSIG1, MPDZ, OGDH, ARFIP1, GLRA4, IL16,
FZD1, OR13H1, PPP2R5C, PAX1, MKX, MCHR2, HLCS, FAM174B, FAM3D, VAC14, OR5K1, KLHL25, EYS, P2RY6, NCOA2, CEMIP, AGBL1, SOD3, GRHL2, LIMA1, FXR1, RGS6, STARD13, CDK15, ARHGAP5,
CDK6, UBC, SALL1, VSTM2A, NINL, DLG2, HAAO, CTDP1, CACNA1D, DNAJB9, TBC1D22A, SEMA3B, MCM4, LYPLAL1, NTRK3, ATP11A, BRD7, KCNC2, BASP1, PITPNM2, SPIRE1, ADGRG7, TEKT5, FAM81B, SLC30A1,
FAAH2, AUTS2, PRUNE2, ROBO2, PGS1, RIN2, BTBD3, TTC3, CYP1A2, PABPC3, SSBP2, RPTOR, LRP1B, HEY1, IMMP2L, SPATS2L, TTC8, PRRC2B, MYO3B, SUSD1, USP24, MYB, RERGL, ARL4C, GMPR,
PTPN21, CACNG6, ZNF804B, SSTR1, ZPLD1, CDH6, BCL6, VIPR1, IL1R2, NRCAM, ZNF548, PTPRK, COX7A2L, XYLT1, RAB3B, WDFY4, ATP6V1G3, CRISPLD2, NALF1, GPR26, SLC39A11, HES1, PSG6, POU2F3, EMX1,
EGFR, TTC39B, SOX2-OT, RBM5, PIP5KL1, TGFBI, SHC4, PLPP7, BCAS3, ATP4B, NOVA1, JDP2, CIBAR2, ELL, IRS1, PCLO, NOD1, SYT10, GLG1, FOSL2, LRIG3, TBC1D8, PRKCH, ADAMTS9, RBPJ,
P2RY2, TMEM150C, SLC4A3, FREM2, WLS, ZNF662, SOS1, KCNJ6, ZNF85, DNMBP, OTULINL, CHRM1, CEACAM6, PPP3CA, KIAA1549, ATXN1, ABCA4, SLC35F3, PADI3, PLEC, FLRT2, MLPH, OR8S1, JUN, OR7E156P,
ANKRD13C, MIR135A2, PIK3C2G, ASB7, DOK6, TTLL7, POLR3GL, DSCAM, PHACTR1, MFSD1, ELF4, FAM151B
